Organism: Homo sapiens
Source: ChEA3 tissue library, pancreas
Content: genes co-expressed with the factor in samples of this tissue

Co-expressed genes (300):
CFAP144P1, TNRC6B, FIGN, PBOV1, TIGIT, ZNF711, LCOR, HELZ, ILF2P1, NPAS3, DDX18P5, MAML3, RICTOR, SETD5, ZNF280B, SESTD1, TSSK4, AC069063.2, POU2F1, THRB, MLLT10, PRPS1P2, RP11-20I6.1, ZNF462, ZNF606,
ZMYM2, NHLRC2, USP27X, NOL4L, RP11-274B21.1, AC019097.7, NEBL, ABI2, RP11-529H22.1, ODAD4, RP11-852E15.1, GATAD2B, LHFPL7, SLC10A5, ZNF254, SMG1P4, ATXN7, ZNF608, FZD3, SUMO2P14, TSTD2, ZNF100, RBM12B, MASP2, RP11-393I2.2,
ZNF652, RP5-1163L11.2, HNRNPA3P11, RP11-834C11.7, PTCHD3P3, BTBD18, RPL31P20, CXXC4, RP11-537I16.2, EEF1B2P7, PER2, HSPD1P11, RP11-639F1.3, KIAA1958, CNOT4, SNRPEP9, GPATCH2L, ZNF93, RP11-382B18.5, NPIPB6, TRIM33, SLC24A5, PHF21B, RP11-10L12.2, BRWD3,
TENM1, SUZ12P1, USF3, PHF21A, OR1D2, CALM2P2, RPS29P24, EP300, ZNF101P2, SYCP1, GTF2IP1, RBM26, USP49, RP11-384L8.2, MAPK6P3, RP11-353N4.5, RAD52, UBN2, TET2, PTBP2, TJP1, XRN1, RBSN, CARMIL1, MTND5P14,
MTND4P34, OFD1P17, CFAP91, CLIP3, RALGAPA1P1, PCLO, TMEM65, SPATA6, DDX18P1, ZNF655, SUPT20H, RLIMP1, RP11-289A15.1, GS1-115G20.2, PPP4R4, EMSY, PSMD8P1, ABHD18, RP11-317B17.4, SUMO2P8, SCN8A, ATP8A2P2, NPM1P30, ZNF516, SOX5,
EYS, RPL5P14, EML6, HADHAP1, MBD5, CAMK2N1, RPL7P39, RPL12P20, AMMECR1LP1, RBM44, F7, RP5-859I17.3, RPS27P1, RP11-188C12.2, COX6CP13, AC000362.1, CTD-2325K12.1, RP11-12A20.11, ANKUB1, PHC3, ACNATP, TDRD6, PFN1P2, MYO9A, TAS2R15P,
QRSL1P3, RND2, IFNNP, RREB1, AC002400.1, RP11-573M3.3, NOVA2, DENND4A, RP11-1113C11.2, ARID2, GAB1, NUTM2HP, NDUFA5P2, DDX3P1, RP11-425D10.1, RP11-382A20.1, KRR1P1, RP11-182I10.1, RNF150, CCNI2, USP45, PDZK1P1, FKBP1AP2, TUT4, MTRNR2L12,
ZNF548, CTD-2010I16.1, KCND1, LCORL, CACNA1A, OR51H1, RBPJ, NPM1P26, PRR14L, DPPA4, HNRNPA1P6, RP11-580P21.1, RP11-247I13.6, RAD51AP1P1, RP11-210H10__A.1, NLGN3, ZNF876P, UHRF2P1, AGBL4, RP11-1070B7.3, NSUN7, DNAH12, RP11-814E24.3, RP11-362B23.1, GRIK2,
FAM167A, RP11-311B14.1, PALS1, SLC35F1, ZNF160, ST18, AC131056.6, OR2W2P, RP11-244C20.2, RAB3B, VDAC1P8, MFSD1P1, TPM3P1, ARIH1, KCNJ6, OCLM, AC004893.10, CHD2, WDFY3, TCP11L1, NSD3, BRD7P4, PDLIM1P4, PLAGL2, RP11-792A8.3,
MTND1P11, AC074141.3, RFX3, GU182360.3, RP11-797J4.1, OR10D1P, INO80D, TPM4P1, CTD-2339M3.1, TTLL5, RP11-518K17.4, ZNF418, IFNWP4, RP11-697H9.5, SMG1P1, HIVEP1, ZKSCAN8, KMT2C, AP000687.1, AC138472.4, MTRNR2L7, TAS2R63P, LRRTM2, FCF1P4, KLF7,
AC006427.2, DNHD1, TMPPE, RP11-82O19.2, RP11-480D4.5, KCNJ13, OVGP1, BACH2, VEZF1, RP11-75A9.3, DCUN1D3, RP11-507J18.1, TDRP, RP11-114M5.1, CEACAMP2, AC063976.7, RGPD6, JMJD1C, CBX5, FOXB1, ZNF442, MTND4P14, RP11-631M6.3, RP11-374M1.10, ELAVL3,
CLASP1, TRMT112P1, AGPAT4, PCM1, ELF2, LSM3P4, ASB15, NYAP2, PABPC1P11, MKRN5P, PGAM1P13, MTND2P2, MIA2, CTD-2560C21.1, PCDHGB6, LRCH2, HMGB1P23, CFAP100, ZC3H6, OLA1P1, CABS1, RP11-445J14.1, NF1, RP11-474L11.5, SYNGAP1

Transcription factor: PLAG1 (PLAG1 zinc finger)
